# SUM102PT (part 2 of 2)

Organism: Homo sapiens
Source: Harmonizome dataset Heiser et al., PNAS, 2011 Cell Line Gene Expression Profiles
Set type: cell line
Association: gene-cell line associations by differential expression of gene across cell lines
Measurement: gene expression by microarray

High expression, continued:
IGHG3, C1QTNF8, RPS6, MUS81, GSG1, BCL2L13, MSRB3, OR4N2, MSH3, PHLDA2, MALT1, NPC1, FUT6, SRGAP3, PTPRG, NCF1, LCE2C, LGALS1, ARRDC1, MRPL24, RNASEL, FBXO30, GALNT1, ATG3, RPL31,
RPS6KA3, SLC30A7, RPL36, ZC3H15, COQ5, RTP2, MTIF2, TFE3, MRPL45, RNF20, ACSL1, TMF1, RDX, RND3, INTS6, LRAT, ZNF674, NIBAN1, CD44, OLA1, CD72, HSCB, MED10, TGIF1, JOSD1,
MST1R, SLFN12, DDX59, SEC31A, MARK1, UBQLN1, LATS2, GSTP1, OSBPL5, ADAM15, UQCRC1, OR51S1, DNAJC7, ARHGAP21, FXYD3, H2AC25, ARHGAP10, TLE4, AQP7, SLC16A1, AFF1, MEX3C, ZNF655

Low expression (1629):
UGT3A1, INVS, ZMYM3, MCM6, GABRG2, TMEM97, CCS, ERCC2, LRP8, LUC7L2, KIF22, FOXRED2, NRF1, INCENP, IFT122, PRPF6, CDR2L, MCM2, AFP, LMNB1, PLEK, ARRB2, RAB3C, SAP130, SPATA2,
MCM3, MCM7, TRIM42, TELO2, E4F1, ALB, TIGD1, PLCG1, STARD7, SLC17A3, E2F1, B3GNT1, HCFC1, MED9, CDK2, E2F2, MSH2, MAP4K2, OR51F2, SETD6, ARF5, ZNF512B, TAF6L, PIK3CB, ZNF792,
COL10A1, OR5L2, PAQR4, SOX14, C1QA, MECP2, GFRAL, USP11, GNB1L, TM4SF4, MYF6, BCAT2, CASP2, DDAH1, LAGE3, SUOX, PAK4, VAMP1, TIMELESS, ASF1B, ZNF367, PABIR2, NLGN2, RBM14, UNG,
CHD4, TP53BP1, CHAF1A, CDT1, KBTBD4, OR6T1, ZNF511, EEF2K, FEN1, OR5AU1, CHKA, ZNF646, SLC37A3, CNTN6, FBXL19, CBX8, FAM111B, ZNF428, PTMS, SPO11, TAOK2, ANXA10, UPRT, CYSLTR2, BCL9,
WFDC13, IFT56, INSIG1, HTR2B, AKT1, CDAN1, ISLR, SLC25A23, ARMC7, CFI, BARD1, PTPRJ, SIX4, GNRHR2, RECQL4, MTMR1, PATZ1, BFSP2, TMEM169, CBLL2, APH1A, LTBP3, FNDC7, SERPINF2, GP2,
RTF1, FRS3, FAM131A, POFUT2, CD200, CRELD1, SEMA4C, SLC25A10, TAF4, BRS3, VHLL, SS18L1, LY9, KCNK16, CD207, RBM28, GPR35, DLG4, WDR62, EPHA7, LZTS2, GCG, HMGB4, POGZ, IL10,
SMYD1, POLE2, DKK2, MTPN, SAMD1, BRF1, DOK5, SCUBE3, ERCC6L, HMGCS1, MCM5, POLE, BSCL2, TCEA2, DIRAS1, NT5DC2, TRIM24, ATAD5, SETDB1, ZNF660, STON1, OPN1SW, CPSF1, C1QTNF7, ASIP,
LIG1, ARL9, BLM, TRIM45, ATAD2, SPAG5, USP13, CHTF18, CLDN18, APOBEC2, OAZ2, RPL32P3, SMARCC2, PHKG2, KAAG1, MSH6, NAGA, CRYBA1, ESPL1, WFDC9, CEP70, UBE2O, HSP90AB1, OLFML3, E2F8,
ADCK2, PDGFRL, MAST2, CA1, CCNF, STK31, DENND11, TGIF2, WFDC3, BCKDK, OR2B6, NEU1, CTXN1, NAT14, CACNB3, GDF11, H2BC6, GINS1, POLA2, RBP2, TBCD, PTOV1, PRPSAP1, SPC25, DYNLRB1,
SMAD6, PHF13, XYLT2, LRCH4, WDR91, MKLN1, MTF2, TTC3, NUP210, CNOT4, CCR7, MBD3L1, RFC3, H2AX, FMOD, ZNF586, ARMCX4, ABHD11, PODXL2, CDKN2C, PHF12, RPIA, MAS1, PNMT, TRRAP,
PTBP2, CD248, TIA1, HSD17B6, CLCN2, MLLT6, KRTAP1-5, TRIM40, NCOA6, CNNM3, LSM14B, MOAP1, ABCB6, OR10R2, RNF40, MED29, THAP7, ARL6IP1, SEZ6L2, MBTD1, CCNE1, PPP2R5D, ABCA8, MPND, NUMA1,
MRO, CPSF6, KIT, NET1, PRPF31, ABCF1, SNX4, PACS1, NCAPH, ALAD, MRPL53, CDCA5, MAP1S, ARFGAP1, XYLB, PYCR3, NDUFB2, SH2B1, SERTAD3, PACSIN1, A4GNT, GLYAT, ITGB1BP2, NCAPD3, PAFAH1B3,
PTH2R, SIN3A, PRDM15, ERICH1, OR51G1, MOCS3, PPT1, RUSC1, USP5, RAB15, CAPSL, CDK4, PTCD1, IQCF2, VN1R5, GPR18, LGALS13, F13B, SLC27A1, CDH24, ACAD9, REN, SLC12A9, SLC25A40, DIDO1,
GCM1, RBM38, NTHL1, ODF2, RNF133, BRAF, CPT1A, LYPD6, ELOVL2, PDC, GRIA2, AARS2, ZNF596, MTCH1, DHX35, HHLA2, FANCL, NEURL2, HMGCLL1, TRIM28, ABCB9, CDX1, SLC2A4RG, LYPD1, PASK,
CHEK2, OR2G2, CBX6, SLC25A1, IL18BP, SPIN2A, EPHA10, ITPRID1, EME1, SPG21, PKN1, RSBN1L, HDAC1, PRMT7, AQP1, TFEC, TDH, ZSCAN2, OR4E2, SLC5A6, TAFA3, PRDM7, SLC5A4, TAF6, ABHD12,
MTAP, ARHGEF17, TOPBP1, FAM81B, DMBX1, RAB3A, REPIN1, SLC19A1, FOXI1, TLCD4, CCDC134, SPAM1, PCGF2, GPRC5B, FUS, CCNE2, EIF4A3, MADD, PDK3, RAPGEF4, PTMA, CLRN1, CEMP1, BUB1B, MYB,
TMED4, PIP4P1, PRPF3, SCGB1D4, ING3, IGSF6, TMOD4, PTPRC, IL22, WDR76, EIF2AK1, HSD3B7, GNA11, GPR148, RTL6, CPAP, TOP2B, UBE2T, ERCC3, MCM10, DIO1, ZNF174, POMT1, LRP5, ALKBH4,
SLCO1C1, NDUFA5, MAPK8IP3, ZNF653, PDZRN4, DSN1, FKBP11, CRY1, IQCE, CCDC8, CCDC136, IRF2BP1, LRRC45, ASTE1, PLXND1, RAD54L, GNMT, DBNL, MAZ, ZNF70, LRRC30, CLN6, FBXO5, PIGT, CDR2,
ZNF200, SMCP, PHKG1, NR1H4, CD180, PUS7L, CHERP, GGA2, EXOC4, SIPA1L3, GFOD2, OR9Q2, TSEN54, MOSPD3, CHMP7, PRC1, TNPO3, DAOA, NOD1, SPOCD1, KCNV2, MUM1, ATP6V0E2, DCK, NEK6,
RFPL3, MAN2A2, ZNF341, OR8H1, CAMK1, THUMPD3, UCKL1, ALDH18A1, KIF15, TROAP, TBC1D16, SLC16A6, MYBL2, UBE2C, OR4C16, CHST12, KHDRBS1, NISCH, GALK1, L3MBTL2, SERPINC1, ANKRD39, UBL4A, EIF4ENIF1, GNA14,
SASS6, ZNF362, UHRF1, TYMS, HMGB2, SRF, KRT8, RFX5, MTTP, DRC7, CHAF1B, KDELR1, ANKMY2, PLEKHO1, PODXL, EFHC2, PHOSPHO1, HVCN1, MMP20, ADGRG7, SS18L2, INTS1, PALS1, GINS3, RHPN1,
TCEAL1, DDX51, CLDN5, AMACR, HYI, TUBGCP6, TK1, STAC3, CEP250, KLHDC9, CLEC4E, NRM, NUP205, C2, ZNF574, H2AC21, ACOX1, PILRB, DOLPP1, ZNF500, BRDT, UCP2, HNF1A, LHX4, H2BP1,
CDCA8, CAT, CSTF1, NONO, CHD6, YPEL1, SLC25A2, POLR2H, CEP192, FLOT1, SNX27, OLIG3, CPA5, DRC4, C4BPB, RNF122, OFCC1, ANGPTL1, LAPTM4B, TMEM94, SLC29A2, MAGED1, GPI, POT1, KRTAP21-1,
OR51A4, KLHDC3, TAS2R41, ECHS1, INPP5A, SLC25A44, PBX1, IL2, TMEM86B, MVD, SYCP2L, EFNB3, SLC25A29, ZNF654, TTLL2, DNMT3B, IL1RAPL1, HNRNPA2B1, XIRP1, TSEN34, PRKACA, LYG2, UBE2D4, MAGED2, LECT2,
PCOLCE, SMARCA4, SCCPDH, ZBTB3, ZNF92, CNNM4, CCDC34, RABEP2, TBC1D24, CRAMP1, PRPF39, ACMSD, SPATA16, FUT8, ORAI1, CHRND, HPSE2, TAS1R1, TTF2, ZNF695, SERPIND1, DKK4, TSGA13, CAP2, NXF1,
SLC32A1, GTSE1, ENTPD1, NUDT9, MAEL, CLK4, G6PC2, CAMK2G, LSS, AIP, CALU, TLE2, F11, GMEB2, TSPAN15, POLQ, CCL26, STARD3NL, RACGAP1, OSR2, H2AZ2, OR5B12, OR2L8, ZDHHC23, EXOC3,
PLA2G2E, MYL6B, ANKS3, ESCO2, GZMA, SF3B1, PRKAR2B, GCK, DFFB, GUSBP1, B3GNT7, TMPO, RHOBTB3, ELMO2, TCEAL2, TSFM, RTN2, PRUNE1, PLK4, LHFPL1, SNAI1, CLSPN, NFATC2IP, TMED8, EPB41L1,
GMPS, KHK, GJE1, MUC13, ADAMTS19, UMPS, OR4D9, PDS5B, TRIM62, IBSP, NIPSNAP1, SLC4A4, NUP85, BCKDHB, NFS1, ALDOA, H3C14, HLTF, LNX1, LRRC31, NR1H3, ELAVL1, ABCB4, SUCNR1, STK36,
KIFC1, ZNF3, ADGRB3, AOAH, PPIL2, SPC24, CNTD1, OR2AE1, CCHCR1, DHX9, RALYL, NT5C1B, OCEL1, MTMR4, KCNH1, OR9A2, RHPN2, GSR, SF3B2, DNAJB7, NPFFR2, U2AF2, BEX1, IGSF10, RETNLB,
ING5, PI4KA, OR10T2, ORAI2, ZDHHC18, GRIK4, ACTN4, ATP23, C4BPA, THTPA, SELENON, CAPN11, SYNPR, RNASET2, MYBPH, ATXN7L2, MLF2, FAM120C, OR2B2, COL14A1, OLFML1, VPS18, SLA2, TCAF1, IVD,
NDUFB11, VCX2, TTLL4, SNX22, ZYG11A, ACIN1, CTSH, SOSTDC1, ZNF267, SUMO3, POLM, MYL4, COG7, MAPK3, PHKA2, GZMK, PIAS4, IQCC, ARID4A, ARSG, CDC25A, ANXA6, AHRR, PHF1, ACBD4,
ATP6V1G3, SAMD7, SELP, NHERF2, LACRT, DHTKD1, ODAM, RPP25, NR4A1, FLVCR1, RBM42, GLRX5, STRA13, PIMREG, DSCR4, MCM4, TSSK4, FBXO34, TBXA2R, ADGRL4, SLC17A5, PDE11A, DNASE1, HAO2, NOL4,
PGBD2, ODF4, HHATL, BANK1, SDHA, FHOD1, ASB5, TRAM2, HADH, THAP8, CNIH2, TAF9B, RIMS3, P2RY13, FGB, TEKT2, DRP2, EML3, ITIH3, AGBL5, SNX21, REM2, VPREB3, PGRMC1, MYOCD,
MACROD1, CYP8B1, KCNJ3, ZNF764, ARNT, KCNIP1, PNOC, PPP4C, PDCL, CBFA2T2, LMAN2L, MYL7, TDP1, ZWINT, OXTR, RAD54B, SEMA4G, CRB1, DHCR7, TEKT3, NES, PARP2, MUC4, DAG1, C6,
RBM12B, SLC29A1, ANKRD10, RARA, PBXIP1, DNMT1, SLC25A35, AURKB, FFAR1, SLC38A12, AQP4, HSF2, FGF12, DGKB, GPX7, RPS6KL1, CPA3, RABGAP1L, CARD8, MEF2C, DYRK2, PBX2, CYP21A2, PLAA, YTHDF1,
ATN1, PSPC1, RSPO3, COPS7B, ALLC, TOR3A, SPG7, ACRV1, PGS1, ADAM22, ITIH2, MTMR12, OR10G2, INSRR, TRIM46, TOB2, NFATC4, BDH2, ZNF77, FASTKD3, GTF3C1, FOLR2, CCDC27, SPIRE2, DNAJC4,
KLC4, HORMAD1, DDB1, DVL2, CIT, LRP2, NXPH2, IKZF4, QRICH2, JUND, ZNF709, CYP1B1, SLAMF1, ZNRF1, NMUR2, SNIP1, NR2F2, CCDC141, MKRN1, HSPA1A, CABLES2, PNN, CST11, TACC3, PRR12,
ABI2, PI4KB, TPPP3, SLC25A14, PTCHD1, MAP3K3, BRPF1, UAP1L1, PLA2G2A, DUSP29, CTNNBL1, ZNF454, SEMA4F, ENO2, CYB561D2, TMEM106A, DAGLA, CRIP2, MAGEE2, RHOH, CSPG5, PLCB4, GPD1L, PELI3, TNRC6A,
CENPI, KLHL26, SCGB2A1, JCHAIN, SSPN, RGL2, PIP4K2B, CACNG6, SART3, EIF2B5, CASQ1, CD27, RNF216, IL9, ELOVL5, SUFU, GAGE13, FGFR4, CLCA1, RAC3, GABRA6, FSCN3, ATP6V1B1, FGD5, LHX2,
AK7, KLHL23, GRIA3, CIP2A, GARNL3, CILK1, ORMDL3, OR5K1, TRAPPC6A, RBM4B, CHMP2B, TCHH, CPNE9, PACRG, CCL1, POLR3F, NUSAP1, PRR14, YIPF7, AEBP1, HSPA14, PHF14, IGSF21, RNASE11, UNK,
NMNAT3, SLC25A11, SART1, CLU, TFAP2B, CYSLTR1, GPR156, KAZALD1, WDR88, TAS2R4, ZNF418, SLC25A45, NCAPG2, CYP27A1, IFT52, CTSA, NDST3, TFPT, ZMYND10, MAP1A, STMN1, ITIH1, FOXRED1, MYOM2, BCOR,
RFC5, CRNKL1, SNCB, KCND2, SIVA1, ACLY, HYAL2, POR, ZSCAN22, PSMB5, ABHD10, RAB13, ZNF99, RGS19, CTSK, ZNF124, ERBB4, NNAT, NUDT16, RBM15, TCFL5, NKX2-2, YLPM1, ANKMY1, CRISPLD2,
SUV39H1, POLR2B, PPFIA3, CDH18, OR8J3, TMEM132A, SLC39A11, SLC22A8, TAT, DNAH10, SNX8, MFSD8, LSM8, ADPGK, AGK, CDC14A, TLE3, GPR137C, EML4, NGEF, STX4, CHCHD3, CNGA3, IL12RB2, PCLAF,
ADGRF3, ATP6V1F, TEAD2, GTF2E1, WDR20, ABCB5, VAMP2, SLC2A11, SCN11A, FAM117A, SYNPO2L, HMG20B, NCOA5, NECTIN2, PSMC4, ZMIZ2, PAX3, CENPM, SCAMP5, TRAM1L1, PCYOX1, PRDX1, SYNGR1, LST1, ZNF521,
RAE1, ILF2, ENPP6, TMEM135, TRPT1, MLN, GAS2L2, NPVF, ZNF788P, MYO1H, NUMBL, PDE6H, ENTHD1, DMRT3, SLC6A20, PRICKLE2, PRM3, PIK3R2, TMEM270, CEP68, DLEC1, KLHL17, ABCC5, HSD17B14, BOC,
NPLOC4, KPNA5, COQ7, PURG, TAS2R8, DNAH7, KCTD10, JAKMIP1, PCYT2, DNTTIP1, SOX4, OR8H2, CNOT3, AIFM1, WIPI2, RHBDL3, BMP5, CD69, DYNLT2, ZBP1, COLEC10, RIBC2, CLCN6, OSGEP, HTR1D,
BRD9, DNMT3A, SYTL4, OR5P3, OR7G2, LRP5L, BIRC5, BCORL1, EDC4, PPP1R16A, THRA, SLC26A10P, RASSF2, RND2, ASTN1, SLC22A7, SSBP1, TMUB1, LIN54, PPP1R9B, VTN, SFMBT1, DPF1, SF3B4, INPPL1,
IL38, TMEM50B, ADNP, CBX1, TMEM44, CRYGB, C1GALT1C1, S100A7P3, IRAK4, MAP3K11, FBXL14, LSM5, SCARA3, UBTF, KIF2C, ZNF212, ACE, TMEM42, OR4A47, BTLA, NXNL2, HAVCR1, SLC17A1, GOLGA3, SLCO4C1,
SLC16A9, SLC4A10, RTN4IP1, CASP6, KCNAB2, ZNF101, CKMT2, TUFM, DUSP21, GSTA3, PAGE1, NAGPA, DNAL1, IQSEC1, KLHDC8B, CAPN10, PLK1, MPI, KPNA2, CRTC1, MATN2, H1-6, BTNL2, ZNF687, GJB7,
RABEP1, NGDN, SYCP2, XPO7, ALMS1, LIG3, PARVG, ZNF233, SETMAR, HOOK2, OR2AP1, DCLK2, LASP1, TAS2R16, FBXL21P, TAFA4, CCNA2, BSN, ENTPD4, SPZ1, NANP, RNASE9, ZNF785, HIVEP3, KBTBD7,
SLC30A3, TSLIG3B, HELLS, ABT1, SLC2A4, TSNARE1, OR6C2, MKRN3, ZNF680, IGLC1, GLRB, ADPRHL1, GPX4, AAMP, ZNF257, CD37, CDCA2, BTNL3, POLD1, ASB4, CLCNKA, CLIP3, FBXO24, TMEM109, PCCB,
DEFB129, PKD2L2, IDI2, RAB20, TMTC4, TBC1D13, ZNF304, DNAH5, KIF11, IL17A, KMT5C, BAHD1, SLC28A1, SAMD4B, TRPV5, ARPC4, EFHD1, CMA1, NSF, TMC1, BPNT1, RAD51, RCC1, OR9I1, LOXL3,
PDGFRA, RLF, PCNA, GTF2I, IDH3G, ASTN2, SLC43A2, BTN1A1, IGSF8, DBR1, ADGRB2, OR52E5, GPR158, DEFA6, IDI1, PPP1R14D, SIDT2, GAMT, SERF2, GPA33, OR1N1, UNC119, LMCD1, HCN3, SYDE2,
DIPK1B, GPRC6A, EXOC6, CCR8, SGSH, DRC3, FAM74A4, POLA1, MELTF, OR6K2, ZNF682, KLF17, ASMTL, SLC26A11, PLOD1, ZSWIM3, LRRC8B, CALR, CBX7, FMO5, DDX11, PILRA, TTLL5, PLPP7, FANCD2,
TRIP13, NFKBIE, AMOT, AK5, LFNG, ZNF684, CAMK1G, RASD2, ID2, ERGIC3, ACADVL, KRTAP5-9, CACNA2D1, PPP2R1A, DMPK, MED30, ZNF429, GSTK1, MAGEB3, KCTD2, UCN3, MYCN, RRM1, SGO1, SMARCD2,
ZNF43, GABRA4, NEGR1, TMEM63A, PROP1, ARHGAP17, USP46, PNPLA3, ICAM3, TBR1, MEN1, ZNF775, PPP1R3B, MED12, ZNF581, CHMP6, OPRK1, CIAO2A, ZC3HC1, PCP4, SMARCD3, CCDC17, NUCB1, ACTR3B, DKKL1,
APOLD1, HEXA, DPYSL5, PKN3, FUT4, ESRRG, FOXJ1, TRIM3, QPCTL, SFTPC, LTB4R2, DOK2, SPIN2B, CENPB, ST3GAL1, NUP93, AKAP4, NCDN, ADCYAP1R1, NLRP9, ZNF551, EPOR, ANKRD7, XIRP2, CHRNB2,
HACD3, TNR, HS2ST1, AICDA, CXXC4, ZBTB46, ADCY6, KIF13B, ZNF17, ITGAL, KIF5C, DDX27, RBM23, FOXM1, SSBP4, ZSWIM1, TNNI3, DHX38, VEGFD, DNAJC5B, TP53BP2, SYNJ2, SLC16A10, FGF1, MMP16,
ANXA13, SLC9A5, KCNJ14, TTPA, PLP1, PADI2, GREM1, ZSCAN18, INSL5, GHRHR, SLC44A4, PKDREJ, ZBTB45, ZNF675, SEMA3B, CFTR, GPR65, CLUL1, APLP1, ARID1A, OR51D1, AKAP5, SLC2A10, ZNF366, IGFBP5,
GRIK3, CDIPT, GPR137, PMP22, ZNF263, MRPS26, HGD, SLC5A5, RASSF4, PCDHB1, FBXO9, SCN1A, INE1, MAP2K6, ABCA3, HPDL, BTBD8, SEC61A2, ECH1, RAMP2, WDR59, COLEC12, NFATC2, ZNF138, SLITRK1,
WDR37, CA9, FGD3, FBXO41, MB, KCNMB3, ANKRD33, CLSTN2, ANPEP, GNAZ, CD28, RAB11FIP3, SOD1, KIF6, OR4C13, TBX21, ZNF627, SNAP23, ADGRA2, CCDC40, FBXO40, ZNF629, GFI1, EGF, AKAP8,
TLNRD1, RIMS1, ZNF784, ADCY8, GABRB1, WASL, SESTD1, GOLM2, HMGCS2, DNAI7, EPHA3, SEPHS1, ZNF254, ZNF665, TRHR, RFPL4A, TAS2R3, EED, HPX, FNDC5, SPR, NSUN7, PDE4B, MAPT, WFDC8,
GRM8, SLC4A8, SIGLEC15, MPP2, SLC26A1, NPFF, DOK1, SLC23A1, LILRB4, ZNF135, TM4SF18, MEP1A, PTPA, VASH2, ADAMTS15, MRPS21, BATF, ZBTB9, CCDC87, INPP5B, PRDM10, FOLR1, ILDR1, OR52A5, ZNF530,
ALDH2, DOC2A, TFF3, ATP8A1, SEMA6B, GUCY1A2, DNM1, PRRT3, APEX1, SLC16A4, PIGU, LIN7A, MS4A6A, SPDEF, GALM, ADGRV1, PLEKHH2, ASB14, FREM2, HNMT, CD1C, CCDC125, P2RY6, LGR4, PTGER2,
AFF3, LRRN1, IQGAP2, NLGN4X, LRRC4, WFIKKN1, KIF2B, TLX3, PCOLCE2, PGD, DAP, CLN3, GYG2, CACNG4, ALKBH7, TNS1, CAPN5, LRRN2, ABCA4, SMO, BTN2A2, CAPN13, TFF1, TDRD5, SLAIN1,
CREB3L1, AXIN2, INSL3, ELAPOR1
